# PMC6815046-13073 2019 678 MOESM3 ESM.xlsx-MYT1L-Unnamed 0 MYT1L

Organism: Homo sapiens
Source: Enrichr library Rummagene transcription factors
Set type: gene sets mined from supplementary tables of open-access papers
Resource: https://rummagene.com/

Genes (61):
- ABI2 (abl interactor 2)
- ABL1 (ABL proto-oncogene 1, non-receptor tyrosine kinase)
- ACVR1B (activin A receptor type 1B)
- ADGRL1 (adhesion G protein-coupled receptor L1)
- ADRA2A (adrenoceptor alpha 2A)
- AP2B1 (adaptor related protein complex 2 subunit beta 1)
- ARHGAP35 (Rho GTPase activating protein 35)
- ARHGEF7 (Rho guanine nucleotide exchange factor 7)
- ARRB1 (arrestin beta 1)
- BCR (BCR activator of RhoGEF and GTPase)
- CRK (CRK proto-oncogene, adaptor protein)
- CSNK2A1 (casein kinase 2 alpha 1)
- CSNK2A3 (casein kinase 2 alpha 3)
- CTNND2 (catenin delta 2)
- DLG3 (discs large MAGUK scaffold protein 3)
- DPYSL2 (dihydropyrimidinase like 2)
- EFNA5 (ephrin A5)
- ERC1 (ELKS/RAB6-interacting/CAST family member 1)
- FYN (FYN proto-oncogene, Src family tyrosine kinase)
- GNAI1 (G protein subunit alpha i1)
- GNAO1 (G protein subunit alpha o1)
- GRB2 (growth factor receptor bound protein 2)
- GRIN2B (glutamate ionotropic receptor NMDA type subunit 2B)
- GSK3A (glycogen synthase kinase 3 alpha)
- GSK3B (glycogen synthase kinase 3 beta)
- HDAC4 (histone deacetylase 4)
- L1CAM (L1 cell adhesion molecule)
- LRRC7 (leucine rich repeat containing 7)
- MAP2 (microtubule associated protein 2)
- MAP3K3 (mitogen-activated protein kinase kinase kinase 3)
- MAPK8 (mitogen-activated protein kinase 8)
- MAPT (microtubule associated protein tau)
- MARK1 (microtubule affinity regulating kinase 1)
- MARK4 (microtubule affinity regulating kinase 4)
- MEF2C (myocyte enhancer factor 2C)
- MYT1L (myelin transcription factor 1 like)
- NCOA2 (nuclear receptor coactivator 2)
- PACS1 (phosphofurin acidic cluster sorting protein 1)
- PIK3CD (phosphatidylinositol-4,5-bisphosphate 3-kinase catalytic subunit delta)
- PIK3R2 (phosphoinositide-3-kinase regulatory subunit 2)
- PPFIA1 (PPFI scaffold protein A1)
- PPFIA2 (PPFI scaffold protein A2)
- PTPRD (protein tyrosine phosphatase receptor type D)
- RAI2 (retinoic acid induced 2)
- RALGPS1 (Ral GEF with PH domain and SH3 binding motif 1)
- SHANK2 (SH3 and multiple ankyrin repeat domains 2)
- SLC8A3 (solute carrier family 8 member A3)
- SMARCA2 (SWI/SNF related BAF chromatin remodeling complex subunit ATPase 2)
- SMURF1 (SMAD specific E3 ubiquitin protein ligase 1)
- SPTAN1 (spectrin alpha, non-erythrocytic 1)
- SRC (SRC proto-oncogene, non-receptor tyrosine kinase)
- TAB3 (TGF-beta activated kinase 1 (MAP3K7) binding protein 3)
- TRAF6 (TNF receptor associated factor 6)
- TSC1 (TSC complex subunit 1)
- UBC (ubiquitin C)
- UBQLN4 (ubiquilin 4)
- WASF1 (WASP family member 1)
- YWHAB (tyrosine 3-monooxygenase/tryptophan 5-monooxygenase activation protein beta)
- YWHAG (tyrosine 3-monooxygenase/tryptophan 5-monooxygenase activation protein gamma)
- YWHAQ (tyrosine 3-monooxygenase/tryptophan 5-monooxygenase activation protein theta)
- YWHAZ (tyrosine 3-monooxygenase/tryptophan 5-monooxygenase activation protein zeta)

Study: PMC6815046
